carbohydrate derivative metabolic process
Sus scrofa, Gene Ontology annotations

The chemical reactions and pathways involving carbohydrate derivative.

Identifier: GO:1901135
Synonyms: carbohydrate derivative metabolism
Parent terms: is a metabolic process
Child terms with annotated genes: fructose 6-phosphate metabolic process (9); fructose 2,6-bisphosphate metabolic process (4); aminoglycan metabolic process (57); amino sugar metabolic process (40); pentose-phosphate shunt, oxidative branch (4); glycoprotein metabolic process (270); nucleoside metabolic process (34); nucleotide-sugar metabolic process (38); 2'-deoxyribonucleotide metabolic process (31); glycoside metabolic process (11); glyceraldehyde-3-phosphate metabolic process (8); ribose phosphate metabolic process (190); fructose 1,6-bisphosphate metabolic process (5); beta-D-galactose catabolic process via UDP-galactose, Leloir pathway (4); glucose 6-phosphate metabolic process (17); alditol phosphate metabolic process (11); carbohydrate derivative catabolic process (147); carbohydrate derivative biosynthetic process (431); liposaccharide metabolic process (77)
Aspect: biological process
Further genes annotated only to more specific terms: 638
Evidence codes: IEA electronic annotation

Genes annotated directly: involved in, IEA (15):
- EXT2 (exostosin glycosyltransferase 2)
- DNPH1 (2'-deoxynucleoside 5'-phosphate N-hydrolase 1)
- GCKR (glucokinase regulator)
- DGUOK (deoxyguanosine kinase)
- HEXA (hexosaminidase subunit alpha)
- GPI (glucose-6-phosphate isomerase)
- SLC4A4 (solute carrier family 4 member 4)
- GFPT2 (glutamine-fructose-6-phosphate transaminase 2)
- B4GALNT2 (beta-1,4-N-acetyl-galactosaminyltransferase 2 (SID blood group))
- NAGLU (N-acetyl-alpha-glucosaminidase)
- HEXB (hexosaminidase subunit beta)
- B4GALNT1 (beta-1,4-N-acetyl-galactosaminyltransferase 1)
- LOC110255214 (beta-1,4 N-acetylgalactosaminyltransferase 2)
- GFPT1 (glutamine--fructose-6-phosphate transaminase 1)
- HK3 (hexokinase 3)
